Gene list: ES5
Species: Homo sapiens
Database: Enrichr library DepMap WG CRISPR Screens Sanger CellLines 2019
Set type: genes whose CRISPR knockout reduces the fitness of a cancer cell line
Resource: https://depmap.org/

Genes (537):
A1CF, ABCA4, ABRAXAS1, ACIN1, ACLY, ACSL4, ACTR3C, ADCK2, AGAP6, AHCY, AHCYL1, AIFM1, AIRIM, AJM1, ALOX5, AMD1, AMY1B, ANLN, AP1G1, AP1S2, ARF6, ARFRP1, ARID2, ARL1, ARL2BP,
ARPC2, ARPC3, ASH2L, ASIC1, ATIC, ATL2, ATMIN, ATP13A1, ATP5F1B, ATP5F1C, ATP5MGL, ATP5PD, ATRX, AVPR1A, BAK1, BAP1, BARD1, BAZ1B, BCL11B, BCL2, BMP8B, BORA, BRCA2, BRD2, BTAF1,
BTF3, CAD, CCDC12, CCDC6, CCNB1, CCNC, CCNL1, CD86, CDAN1, CDC25A, CDCA2, CDCA5, CDIN1, CDIPT, CDK12, CDK2, CDK4, CELSR2, CEP55, CFAP20, CFL1, CHD4, CHKA, CHMP5, CHORDC1,
CHTF8, CIP2A, CIT, CLASRP, CLPB, CMTR1, CNOT1, CNPY2, CNTN1, COBLL1, COG1, COG3, COG4, COG7, COG8, COQ4, COX6B1, COX7C, COXFA4, CPD, CPOX, CSNK2A1, CST4, CSTF1, CTU1,
CTU2, CUL2, CWC25, CXXC1, DAXX, DCP2, DCTN4, DDX1, DDX11, DDX19A, DDX51, DDX55, DEFB128, DGCR6, DHX33, DHX40, DIS3, DLST, DNAAF10, DNAJA1, DNAJC11, DNAJC19, DNAJC9, DNLZ, DNMT1,
DPAGT1, DPPA3, DPY30, DRD5, DSCC1, DYNLL1, EAPP, EFR3A, EHMT2, EIF1AY, EIF3H, EIF3K, EIF4B, EIF4G1, ELOF1, ELP2, ELP5, EP400, EPC1, ERCC6-PGBD3, ERGIC2, EXOC1, EXOC5, EXOC7, FAAP24,
FAM25A, FAM50A, FAM86C1P, FAM91A1, FANCA, FANCC, FANCD2, FANCF, FANCI, FANCL, FANCM, FBXO11, FBXO42, FDXR, FECH, FEN1, FERMT2, FIBCD1, FLI1, FNBP4, FNTB, FOXM1, FPGS, FTSJ3, FURIN,
FXN, G6PD, GABPB1, GAGE12H, GAPDH, GATAD1, GCSH, GET3, GET4, GFER, GFPT1, GLRX3, GLRX5, GNB1L, GNG5, GOLT1B, GOT2, GPI, GPR34, GPR61, GPX4, GTF2H3, GTF2I, GTF2IRD2, GTF2IRD2B,
GTF3C3, GTF3C5, H2AC12, H2AC7, H2AZ1, H2BC26, HGS, HIGD2A, HK2, HLA-B, HNRNPA1, HS6ST1, HSCB, HSP90B1, HUS1, HYOU1, ICAM5, IDI1, IGF1R, IGF2BP1, IGLON5, IMMT, ING3, INTS12, IPO7,
IPPK, IREB2, IRS2, ISCA1, ISCA2, ITGAV, ITGB7, ITPK1, KANSL1, KAT5, KBTBD2, KCNH2, KCNJ9, KDM8, KIF14, KIFBP, KNTC1, KRT8, KRT86, KRTAP10-4, KRTAP4-7, KRTAP4-8, KRTAP9-6, KTI12, L3MBTL3,
LAGE3, LARP4, LENG1, LENG8, LIAS, LIG1, LOC101059918, LSM12, LTF, MAD2L1BP, MAGEA2, MAPKAP1, MAPRE1, MARCHF5, MARS2, MAU2, MBTD1, MBTPS1, MBTPS2, MCL1, MCTS1, MED1, MED19, MED26, MEPE,
METTL5, MICOS13, MIOS, MIS18A, MIS18BP1, MLST8, MMGT1, MMS19, MNAT1, MOCS3, MORF4L1, MRE11, MRGBP, MRPL17, MRPL35, MRPL37, MRPL43, MRPL45, MRPS17, MRPS34, MST1, MTHFD1, MTIF2, MTRR, MVD,
MYBL2, MYO1G, NAA30, NAA35, NAA38, NAE1, NAF1, NAMPT, NBAS, NCF1, NDE1, NDOR1, NDUFA13, NDUFA6, NDUFAB1, NDUFB4, NDUFB7, NDUFC2, NDUFS2, NELFA, NELFE, NFRKB, NHLRC2, NIPBL, NMNAT1,
NMT1, NOC3L, NOC4L, NOLC1, NOP2, NOTCH2NLA, NOX5, NR2C2AP, NRBF2, NSMCE3, NSMCE4A, NT5C3A, NUDCD3, NUMA1, NUP35, NXF1, OGDH, OIP5, ORC3, OSBP, OSTC, OXA1L, PA2G4, PAPOLA, PCDHGA1,
PDC, PDCD6IP, PDCL, PDSS1, PELO, PFAS, PFN1, PGAM1, PGK1, PHF12, PIK3C3, PIK3CA, PIM3, PIN4, PITRM1, POLE3, POLR1D, POT1, POTEG, POU5F1, PPAT, PPIL1, PPP1R15B, PPP4R2, PPRC1,
PRDM10, PRDX3, PRP4K, PRPF39, PSTK, PTP4A2, PTPMT1, PZP, RAD51B, RAD51D, RAD9A, RANBP1, RANBP2, RBM48, REPS1, RER1, REST, REV3L, RFK, RFWD3, RGPD2, RHBDF1, RICTOR, RNF145, RNF168,
RNF8, RPAIN, RPIA, RPS19BP1, RRAGA, RSPH9, RTCB, RTEL1, RTTN, SACK1D, SAFB, SAR1A, SASS6, SCYL3, SDHB, SDHD, SEC16A, SEC61B, SELENOW, SEPHS2, SKAP2, SLC25A38, SLC25A41, SLC2A1, SLC38A2,
SLC39A10, SMARCA4, SMCHD1, SMG7, SNAP23, SNAPIN, SNRPA, SNRPC, SOD2, SPAG5, SRF, STAG1, STEEP1, STIL, STN1, STRA13, STRADB, STT3A, STUB1, STX5, SUB1, SUCLA2, SUCLG1, SUGT1, SUPT4H1,
SVBP, SYT15, TACC3, TAF13, TAF2, TAF5, TAF8, TELO2, TFAM, TFB2M, THAP3, THG1L, THOC6, TIMM22, TIMM23, TLK2, TMEM11, TMEM167A, TMEM258, TOMM20, TOMM70, TPI1, TPRKB, TRAIP, TRIP13,
TRMT6, TRNAU1AP, TRPM7, TSEN2, TSEN34, TTC4, TTF2, TXNRD1, TYMS, UBA6, UBAP2L, UBE2N, UBE2T, UBR5, UMPS, UNC50, UPK3BL1, URM1, UROD, UROS, USE1, USP1, UTP23, VCF2, VCX,
VCX2, VHL, VMA12, VMA22, VPS13D, VPS16, VPS29, VPS72, VRK1, WDR24, WDR46, WDR48, WDR55, WDR59, WDR7, WDR74, WDR83, XCL1, XRCC2, XRCC3, XRN1, YME1L1, YPEL5, YWHAE, YWHAZ,
YY1, ZBED11, ZBTB2, ZC3H13, ZFC3H1, ZMAT5, ZNF285, ZNF431, ZNF574, ZNF710, ZNHIT3, ZNHIT6
